PMC8497571-41467 2021 26083 MOESM4 ESM.xlsx-Fig 4F G-Dataset 4SU New Down-Regulated P 0 05
Homo sapiens, Enrichr library Rummagene signatures

Study: PMC8497571
Set type: gene sets mined from supplementary tables of open-access papers
Resource: https://rummagene.com/

Labelled down (56):
ATAD2, BRCA2, CDC45, CDCA2, CDCA3, CDCA5, CDCA8, CENPK, DTL, EME1, FANCB, FOXM1, GINS3, H2AC12, H2AC20, H2AC4, H2AC7, H2AC8, H2BC11, H2BC13, H2BC26, H2BC5, HAUS8, HMMR, IFI27,
IFI27L1, IFI27L2, KIF15, KIF20A, KIF24, KNTC1, LIG1, MCM4, MCM8, NCAPG, NDC80, NEMP1, OIP5, ORC1, PCLAF, PCNA, POLD3, POLE, PRIMPOL, RAB36, RAD51AP1, RECQL4, RMI1, SASS6, SKA3,
TACC3, TCF19, TK1, WDHD1, WDR62, XRCC3
